Phenotype: resistance to chemicals: decreased (4,7-diphenyl-1,10-phenanthroline 4',4''-disulfonate)
Species: Nakaseomyces glabratus CBS 138
Database: Candida Genome Database phenotype annotations
Parent terms: is a resistance to chemicals: decreased

Genes whose perturbation gives this phenotype (1):
- VPH2 (Vph2p): null, haploid, classical genetics PMID:30673768
